# PLEKHF2

Organism: Homo sapiens
Source: Harmonizome dataset Pathway Commons Protein-Protein Interactions
Set type: interacting protein
Association: protein-protein associations from low-throughput or high-throughput protein-protein interaction data
Measurement: association by data aggregation

pleckstrin homology domain containing, family F (with FYVE domain) member 2.  (NCBI Entrez Gene Database, 79666)

Genes (718):
RHOF CNN2 RIN1 COPB2 DCTN3 HLA-C FRMPD3 VAMP3 ANXA9 CCND1 PTK2B MAPK13 PDZD8 ASPSCR1 ARHGAP8 DOP1B NEU1 USP8 RAB1B KIFC1 EPHB2 GADD45GIP1 XPO4 ERLIN1 ZW10
EXOC3 OSBPL3 PRKAB1 RAB43 GNAQ RIF1 ANAPC7 ARHGEF2 MOSPD2 TP53BP2 RACGAP1 REPS1 ELAVL1 GLUL PCTP PPP2CA ZFYVE1 NAPG BET1 SCYL1 LGR5 SNX9 VPS4B MAX FIG4
GOSR2 PRKAR2A COPE KHDRBS1 RADX TBC1D10B DYNC1LI1 PKN2 TMED10 DYNC1H1 KIF4A BLOC1S5 GAA CHD4 AP3B1 BLOC1S1 CHMP5 NKIRAS2 SNAP29 VPS39 KIF5B RAB35 SH3GLB1 ANXA2 ERLIN2
CLPB NEDD1 ATP6V1H BCAP29 PIK3R1 CISD2 RAB7A RAPGEF4 ILK VPS45 TRRAP KIF2A TNFAIP8 GPRC5A DYNLL1 MAPK1 GSK3B IQGAP1 CAB39 TXLNG RAC1 USO1 STX12 STXBP3 ARHGAP17
OXSR1 PSAP GBA1 CDC42BPB VAMP7 RIMS1 TRAPPC3 CDIPT RPS6KA5 BAZ1A LRBA PDS5B RTN3 HIP1 MARK2 EXOC6 RANBP17 SEPTIN5 STAT5A ATP6V1G1 SH3BP1 WASL CASK LRCH4 CLTA
TAP2 SNX5 SMAD2 RABL2A RAB17 CTNND1 PACSIN2 APP SFT2D3 ARFRP1 CALR ANXA7 CLASP2 ANXA11 TTC19 PLEC LYN ERGIC2 CHD3 SNX1 SIGMAR1 USE1 CDK1 UBE2Z FNBP1L
FLNB WDFY1 IST1 CIB1 TSC22D3 SPEF1 NRBP1 AP1S1 RAB11B VTA1 KLC4 PPP4R3A CCDC50 VPS51 PPP5C EPB41L2 PTPN1 CALM1 ANKRD11 RIC8A RAB21 ADRM1 CFL1 MAPK8IP3 RPS6KA3
ECSIT SNX2 PTP4A1 FLOT1 CHMP2A EHD4 PPP2R1B LGMN TOM1 DYNC1LI2 SEPTIN2 RAB19 COPG1 SEPTIN8 SDF4 MYH9 SGK3 AP3S1 EXOC8 LAMP1 PITPNB ABI1 ITPK1 PTPN6 RTN4
BAIAP2 ARHGAP1 WLS TEC GOPC AP2M1 SEPTIN7 RAB5C DYNC1I2 STAT6 HGS ATG3 RHOT2 PRKAA1 ATP6V1E1 RAB33B GALC RALA JAK1 EIF2B4 MAPK8 SLC25A33 SNX3 VPS11 GOLIM4
GNMT UBC RTN1 ARCN1 TELO2 EIF2D TJP2 PMF1 PLEKHA7 SELENBP1 VAPB KNTC1 CSNK1A1 OSBPL8 ANXA3 TAOK3 MAP2K3 ATG5 RABL3 RAB3GAP2 TRAPPC4 STARD5 OSBP ARFGEF1 RPS6KA1
YKT6 RAB23 BLOC1S2 RAB18 ATG7 ARFGEF2 STK38 STARD10 ATP6V1B2 APPL2 PICK1 TBC1D9B CUX1 COG5 WDFY3 RPS6KA4 CTSA VPS29 STX17 CDK5 ARL8A FGD3 RAB20 TFRC CHMP6
RAB1A DST SFT2D2 RSU1 ELMO3 STX4 NSMCE3 EPHA2 CHP1 BEND7 GNA11 PDCD6 TXLNA AP3M1 MEAF6 PPM1A CACYBP PHB2 NF2 ARL1 ARL2 SNF8 PHLDA3 PLIN3 SEC61A1
HTT STXBP2 DRAP1 SNX13 UCHL3 SWAP70 GIGYF2 RAB13 EXOC2 ERGIC3 ACOT11 SNX27 SAR1A SMAD4 RAB10 VPS33A CHMP1A SNX12 TNK1 CLTC STAT3 EPS8L2 GNB1 STK39 TRIM28
RABL6 TBC1D17 VRK1 ARAF USH1C MYO7B RHOT1 SNX14 XPOT PLEK2 CLCN7 PPP2R2A ZWILCH CHIC2 GM2A HOOK2 PLEKHG3 GDI2 SEPTIN9 MTOR SYK KIF1A RAN EXOC1 SNX4
RBX1 ARAP1 MAPK14 AP2A2 PRKDC SEC61G ATR VTI1A LEMD3 BCAP31 ARF1 NAAA VASP ULK3 COPB1 VAC14 GPBP1L1 VAV2 IQGAP2 ARHGEF10L ERGIC1 CGGBP1 SH3GL2 ARHGEF1 ROCK1
WASHC5 AP2A1 SCFD1 PCYOX1 SMC1A VPS52 SPECC1L PTPN9 GOLT1B GBF1 PRKCD RABAC1 ATP6V0C LDOC1 ZFPL1 GAPVD1 VPS28 SCAMP3 PGAM5 MBIP HAUS3 KLC1 DOCK1 TBC1D15 EIF2B2
PHLDA2 TAOK1 CSNK1D FERMT1 TBC1D1 BCCIP PLEKHA2 PSEN1 CADPS2 SNPH WASF2 ZNF263 CDK11A EIF2B3 NF1 ARL15 AP2B1 STAM ATM ARHGEF26 ANKFY1 SCAMP2 TBC1D4 LIN7C STX7
USP9X ATP6V0D1 TAGLN2 PDCD4 SPC25 PLEKHA5 GNAI1 COMMD3 NEK6 MAP2K4 ACTN4 LRP10 SKP1 ATP6V1C1 PPM1B CCDC85B MOB1B SCAMP1 RAP1A GNAI2 SNX7 AGK TM9SF1 GLYR1 DNMBP
SYNE2 PLEKHA1 DNM1L VPS18 PTK2 STX3 HLA-B ACSF2 AP1M2 DIAPH1 XPO7 SEC23A PITPNA STAMBPL1 RASL11A PRPSAP1 AP3D1 RRAS2 RAB25 ATP6V1A NSF NRAS RMND1 VPS35 TLN2
MAP1S DPPA4 IRF9 SH2D3A SNX8 VPS33B RAB5A GRIPAP1 LSG1 CAVIN2 DYNLRB1 ANXA4 STEAP3 EIF2B5 EXOC4 CDK4 PPT1 AP1G1 RHOA CDC42BPG SCP2 USF1 VIPAS39 NUDC TUBGCP2
PRKAR1A PLS1 ILKAP ERBB3 CKAP5 DUSP3 PRKAG1 SHD EPS8L3 ZWINT SCFD2 CENPV RAB8A ASAH1 APPL1 PIK3C2B PPP1R9B GNAS ANXA5 CSNK2A2 ARF4 SEPTIN10 GOLPH3L RANGAP1 SMC4
SYNJ2BP VAPA HAX1 SNX15 NAGLU RAP2B PPP1CB CLN5 DOCK5 SEL1L EPB41L5 RACK1 PLA2G4A IQGAP3 ARAP3 BNIP1 CANX MYOF BLOC1S4 PIK3R4 HCFC1 STOML2 HAUS1 SNX6 MAPKAPK3
KIF11 VPS4A PRAF2 COPZ1 EHD1 ARL8B CHMP1B EGFR STX16 PDS5A DCTN2 RAB2A BLOC1S6 DGKK CCDC172 DNM2 WASHC4 SNX17 URGCP IPCEF1 HOOK1 AKT1S1 ATP6V1D CTNNB1 NIBAN2
ACAP2 PHB1 RALB COG4 YIF1A SACM1L GOLGA7 ATP6V1C2 ANXA1 TLN1 MYO6 RHOG KLC2 STARD7 RB1 PLA2G4B STAT5B PDCD6IP LMO7 VPS25 MAPK3 KIF20B MAD2L1 ADAM10 SMC3
CDC23 STAG1 TSC1 SPTBN1 CNPY3 EXOC7 ARF6 RSF1 GOSR1 EXOC5 DUT DGKQ PPP1CA BAZ1B NCSTN RAB5B EXPH5 TJP1 NONO HSPA1B NEK9 OSBPL10 PITPNM1 NCAPG TPX2
SEC22B LANCL1 GTPBP1 DTNBP1 UNC93B1 ARHGAP18 MVB12A PIN1 RABEP1 CDC42SE2 TSG101 SFN BIN1 RANBP1 PLEKHH1 RAB9A MON2 SEPTIN11 RAB3GAP1 MAPKAPK2 RRAS STX18 LAMTOR3 TRIM24 AIDA
STAT1 CDC5L CPLX1 UHRF1 SNAPIN CPNE1 COG3 CDC42 TAP1 SEPTIN14 TTI1 SLC30A9 FGD4 RAB14 GRB2 MVP PPP1R7 RUFY1 TGFBRAP1 SCARB2 RINT1 VPS36 VPS37B DOCK6 GOLPH3
OSBPL11 SEC31A ERBIN VAMP8 TMED1 WASHC2A ABR ANXA6 AHNAK SHB NAPA RAB6A VPS16 SMC2 EIF2B1 GNAI3 CHEK1 MAP2K2 STX5 WASH2P RAP1GDS1 MAPK7 MCM2 NUP50 ARL6IP1
ARHGAP35 RHEB SH3GLB2 EPS8 CPNE3 HIP1R TRAPPC5 GRTP1 SCAMP4 LAMP2 SEC61B MAPRE1 SNAP23 VPS26A ARL5A SNTB2 FLII DIDO1

Link: http://www.ncbi.nlm.nih.gov/gene/79666
